Gene list: RBM4
Species: Homo sapiens
Database: Enrichr library BioPlex 2017
Set type: proteins that physically interact with the named protein or belong to its complex
Resource: http://bioplex.hms.harvard.edu/

Genes (70):
URB1, RPP40, RPL5, EBNA1BP2, POP4, XRN1, ZCCHC17, RPS8, NSA2, RBBP6, NVL, PPAN-P2RY11, NOP56, RPP38, BUD13, RPL18A, RPL26L1, REXO4, RPP25L, POP1, NOP2, RBM28, CENPC, CENPU, H2AC21,
ZNF317, RSL1D1, ZNF121, GLYR1, RPL36AL, NLE1, POP7, ZNF420, DDX31, DNTTIP2, WDR3, PDCD11, RPL32, RRP8, GNL2, BRIX1, RPL14, DDX54, URB2, ZFP62, TEX10, PUM3, RBM4B, TBL3, PWP2,
SCAF1, ZBTB24, PAK1IP1, CENPN, DDX51, RRS1, WDR36, WDR43, EXOG, RPF2, DDX21, DKC1, GTPBP4, CARM1, DDX24, UTP15, UTP23, RPP25, RBM34, WDR75
